Organism: Mus musculus
Source: Gene Ontology annotations
Aspect: biological process
Evidence codes: IDA direct assay; IEA electronic annotation; IMP mutant phenotype; ISO sequence orthology; ISS sequence or structural similarity

Genes annotated directly (7):
- Igf1 (insulin-like growth factor 1): acts upstream of or within, IMP (negatively regulates androgen receptor signaling pathway) PMID:18827067
- Pten (phosphatase and tensin homolog): acts upstream of or within, IMP PMID:29057879
- Esr2 (estrogen receptor 2 (beta)): acts upstream of or within, IMP (negatively regulates androgen receptor signaling pathway) PMID:12370428
- Foxp1 (forkhead box P1): involved in, ISS; ISO
- Zbtb7a (zinc finger and BTB domain containing 7a): involved in, ISS; IEA; ISO
- Heyl (hairy/enhancer-of-split related with YRPW motif-like): involved in, ISS; IEA; ISO
- Tcf21 (transcription factor 21): involved in, IDA PMID:15919722

Genes annotated directly: involved in, IEA; ISO (8):
- Foxh1 (forkhead box H1)
- Hdac1 (histone deacetylase 1)
- Nodal (nodal growth differentiation factor)
- Phb1 (prohibitin 1)
- Pias2 (protein inhibitor of activated STAT 2)
- Sfrp1 (secreted frizzled-related protein 1)
- Sirt1 (sirtuin 1)
- Smarca4 (SWI/SNF related, matrix associated, actin dependent regulator of chromatin, subfamily a, member 4)

Genes annotated directly: involved in, ISO (4):
- Dab2 (disabled 2, mitogen-responsive phosphoprotein)
- Ncor1 (nuclear receptor co-repressor 1)
- Ncor2 (nuclear receptor co-repressor 2)
- Tcf7l2 (transcription factor 7 like 2, T cell specific, HMG box)

GO term: negative regulation of androgen receptor signaling pathway
Any process that decreases the rate, frequency, or extent of the androgen receptor signaling pathway.
Identifier: GO:0060766
Synonyms: negative regulation of androgen receptor signalling pathway
Parent terms: is a negative regulation of intracellular steroid hormone receptor signaling pathway; is a regulation of androgen receptor signaling pathway
Regulates: negatively regulates androgen receptor signaling pathway
